microRNA set: regulation of branching involved in ureteric bud morphogenesis
Species: Homo sapiens
Database: miEAA, miRPathDB GO Biological process mature

microRNAs (6):
hsa-miR-140-5p hsa-miR-153-3p hsa-miR-199a-5p hsa-miR-203a-3p hsa-miR-206 hsa-miR-6740-5p
